establishment of blood-brain barrier
Homo sapiens, Gene Ontology annotations

Establishment of the barrier between the blood and the brain. The cells in the brain are packed tightly together preventing the passage of most molecules from the blood into the brain. Only lipid soluble molecules or those that are actively transported can pass through the blood-brain barrier.

Identifier: GO:0060856
Synonyms: establishment of BBB; establishment of blood/brain barrier
Parent terms: is a cell development; part of central nervous system development
Child terms with annotated genes: establishment of endothelial blood-brain barrier (2); establishment of glial blood-brain barrier (1)
Aspect: biological process
Evidence codes: IBA biological aspect of ancestor; IEA electronic annotation; ISS sequence or structural similarity

Genes annotated directly (4):
- TNFRSF1A (TNF receptor superfamily member 1A): involved in, IEA
- ADGRG6 (adhesion G protein-coupled receptor G6): involved in, ISS
- LSR (lipolysis stimulated lipoprotein receptor): involved in, ISS; IBA
- MFSD2A (MFSD2 lysolipid transporter A, lysophospholipid): involved in, ISS

Shown not to apply (1):
- MFSD2A : involved in, ISS

Further genes annotated to more specific terms (3):
- CLDN3 (claudin 3)
- FOXP3 (forkhead box P3)
- MXRA8 (matrix remodeling associated 8)
